Set: takotsubo cardiomyopathy
Species: Homo sapiens
Database: Harmonizome dataset GAD Gene-Disease Associations
Description: Transient left ventricular apical ballooning syndrome or takotsubo cardiomyopathy is characterized by transient regional systolic dysfunction involving the left ventricular apex and/or mid-ventricle in the absence of obstructive coronary disease on coronary angiography. Patients present with an abrupt onset of angina-like chest pain, and have diffuse T-wave inversion, sometimes preceded by ST-segment elevation, and mild cardiac enzyme elevation. (Human Phenotype Ontology, HP_0011665)
Set type: disease
Association: gene-disease associations curated from genetic association studies
Measurement: genetic association by data aggregation from genome-wide association and other genetic association studies

Genes (4):
- GRK5 (G protein-coupled receptor kinase 5)
- GNAS (GNAS complex locus)
- ADRB2 (adrenoceptor beta 2)
- ADRB1 (adrenoceptor beta 1)
